# GO0045944 positive regulation of transcription from rna polymerase ii promoter

Organism: Mus musculus
Source: miEAA, miRWalk GO mature

microRNAs (130):
mmu-let-7c-5p, mmu-miR-34a-5p, mmu-miR-134-5p, mmu-miR-425-5p, mmu-miR-18a-5p, mmu-miR-19b-3p, mmu-mir-29a, mmu-mir-10a, mmu-miR-324-3p, mmu-miR-7578, mmu-miR-216a-5p, mmu-miR-455-3p, mmu-miR-29b-3p, mmu-miR-195a-5p, mmu-miR-1a-3p, mmu-miR-219a-5p, mmu-miR-15a-5p, mmu-let-7b-5p, mmu-miR-217-5p, mmu-miR-203-3p, mmu-miR-340-5p, mmu-miR-34b-5p, mmu-miR-106a-5p, mmu-miR-297a-5p, mmu-miR-495-3p,
mmu-miR-140-5p, mmu-miR-141-3p, mmu-miR-351-5p, mmu-miR-20b-5p, mmu-miR-149-5p, mmu-miR-126a-3p, mmu-miR-204-5p, mmu-miR-205-5p, mmu-miR-494-3p, mmu-miR-324-5p, mmu-mir-137, mmu-miR-335-5p, mmu-miR-486a-5p, mmu-miR-451a, mmu-miR-146a-5p, mmu-miR-200b-3p, mmu-miR-126a-5p, mmu-miR-696, mmu-miR-466h-5p, mmu-mir-132, mmu-miR-19a-3p, mmu-miR-135a-5p, mmu-let-7d-5p, mmu-miR-346-5p, mmu-miR-101a-3p,
mmu-miR-21a-5p, mmu-miR-17-5p, mmu-miR-10a-5p, mmu-miR-190a-5p, mmu-miR-218-5p, mmu-miR-133a-3p, mmu-miR-93-5p, mmu-miR-96-5p, mmu-miR-124-3p, mmu-miR-449a-5p, mmu-miR-125b-5p, mmu-miR-200a-3p, mmu-miR-363-3p, mmu-miR-181a-5p, mmu-miR-34c-5p, mmu-miR-320-3p, mmu-miR-30a-5p, mmu-miR-709, mmu-mir-483, mmu-miR-143-3p, mmu-miR-10b-5p, mmu-miR-208a-3p, mmu-miR-23b-3p, mmu-miR-541-5p, mmu-miR-298-5p,
mmu-miR-139-5p, mmu-miR-433-3p, mmu-miR-135b-5p, mmu-miR-26a-5p, mmu-miR-26b-5p, mmu-miR-199a-5p, mmu-miR-128-3p, mmu-miR-142a-3p, mmu-miR-471-5p, mmu-miR-429-3p, mmu-miR-33-5p, mmu-miR-210-3p, mmu-miR-136-5p, mmu-miR-362-5p, mmu-miR-470-5p, mmu-miR-24-3p, mmu-miR-206-3p, mmu-miR-92a-3p, mmu-miR-9-5p, mmu-miR-182-5p, mmu-miR-101b-3p, mmu-miR-27b-3p, mmu-miR-199a-3p, mmu-miR-3960, mmu-miR-301b-3p,
mmu-miR-223-3p, mmu-miR-155-5p, mmu-miR-23a-3p, mmu-miR-211-5p, mmu-miR-30e-5p, mmu-miR-200c-3p, mmu-miR-130a-3p, mmu-miR-20a-5p, mmu-miR-338-3p, mmu-miR-30c-5p, mmu-miR-326-3p, mmu-miR-122-5p, mmu-miR-16-5p, mmu-miR-132-3p, mmu-miR-27a-3p, mmu-miR-103-3p, mmu-miR-150-5p, mmu-miR-106b-5p, mmu-miR-145a-5p, mmu-miR-196a-5p, mmu-miR-31-5p, mmu-miR-2861, mmu-miR-296-5p, mmu-miR-466l-3p, mmu-let-7e-5p,
mmu-let-7e, mmu-miR-7b-5p, mmu-miR-503-5p, mmu-miR-214-3p, mmu-miR-758-3p
